# hsa-miR-4687-3p

Organism: Homo sapiens
Source: Harmonizome dataset TargetScan Predicted Conserved microRNA Targets
Set type: microRNA
Association: target gene-microRNA associations predicted using conserved miRNA seed sequences
Measurement: association by computational motif search

Genes (196):
NR2F2, NCOA4, ZRANB1, LRCH1, PRRC2C, TAF4, CENPB, ZNF280C, ZNF474, CWC27, SNCAIP, MAMLD1, PIK3CD, BAIAP2L1, JAZF1, USP31, PDE10A, RTL5, EGR1, STK38, ADAMTS17, TMEM143, PXDN, SGMS1, ISL2,
CCL3, MKRN2, KDM6A, DSCR4, NPTX2, LHFPL2, MYRIP, PDE7A, TXLNA, CHST2, ZNF641, THAP3, CDIN1, PPP1R3F, KDM4C, PHF13, CNIH1, UBXN2B, SYNJ1, NLGN2, RALBP1, ESR1, TBC1D20, PRKACA, CLIP2,
RASL12, UBN1, ARIH2, PRRG3, ARL15, SDHC, XPNPEP2, MSH3, NR4A3, PHGR1, DCAF16, LEMD3, DCX, CERS5, SYT7, DCANP1, BMPR1A, FBXO11, EPS8L1, THEMIS, MYO9B, MMP16, MORF4L2, PHC2, SNTA1,
NAMPT, SESTD1, BICRAL, ADPGK, RBMS1, ACP7, CPLX1, MYCBP, AKAP10, EFNB1, VTI1A, SP6, SLC18A2, NUAK1, UBIAD1, UBN2, ROBO2, PPP2CA, EAF1, ZNF618, PLEKHA8, VAT1L, GPATCH8, ATP1B4, MPPED2,
ZFHX3, PARP16, PHACTR4, IGLON5, NRN1, FKBP15, ARFIP2, PCLO, RASSF8, OGT, PAX7, AMOTL1, ATP6V1C2, FBXL16, SHISA9, RHOF, SLC13A2, ZNF740, ATRNL1, ZBTB39, PGAP4, ONECUT2, LMX1B, NFIA, ATF7,
C1QTNF3, SLAIN2, PTPN11, JPH2, CYB5B, PLEC, MIDEAS, S100A9, CELF1, BSN, TRIM3, ESRRG, NUMBL, CASK, MARK2, EDC3, ERMAP, PHF21A, TRIM66, GNAT1, B4GALNT1, RBM24, TIA1, BNC2, MARVELD1,
EDEM3, SCAI, SMARCC2, HNRNPC, IDE, B3GAT1, FBXO41, EIF1AD, FSTL4, RORA, TNS4, EDA, PRIMA1, ACER3, DLGAP2, USP2, MDGA2, CMIP, TRIQK, TAOK1, QKI, ATP2B4, AGFG2, CDC42BPA, ZFP91,
ARHGAP31, SIPA1L3, GRIN3A, NPTXR, FAIM2, IGFBP5, NUFIP2, STK40, TMEM231, GDF11, KLF13, PRKCA, UTP25, ATP2B1, VPS53, SLC22A3, SMAD4, ACVR1B, ST8SIA2, TP53INP2, VSIR

Link: http://www.targetscan.org/cgi-bin/targetscan/vert_70/targetscan.cgi?mirg=hsa-miR-4687-3p
